Set: GSK3B
Species: Homo sapiens
Database: Harmonizome dataset Kinase Library Serine Threonine Kinome Atlas
Description: glycogen synthase kinase 3 beta. The protein encoded by this gene is a serine-threonine kinase, belonging to the glycogen synthase kinase subfamily. It is involved in energy metabolism, neuronal cell development, and body pattern formation. Polymorphisms in this gene have been implicated in modifying risk of Parkinson disease, and studies in mice show that overexpression of this gene may be relevant to the pathogenesis of Alzheimer disease. Alternatively spliced transcript variants encoding different isoforms have been found for this gene.[provided by RefSeq, Sep 2009] (NCBI Entrez Gene Database, 2932)
Set type: kinase
Association: substrate-kinase associations from high-thorughput phosphoproteomics data
Measurement: protein phosphorylation by PSPA

Genes (100):
MYO9B, MED12, ARHGAP31, SH3BP5L, RCSD1, NCOR2, MCM5, PPFIA3, SON, PALM2AKAP2, KMT2D, TNIP1, FMN2, MKI67, GAP43, BRF1, ZFYVE28, GPRIN1, MISP, LEMD2, KIF24, MCOLN1, KAT5, TACC2, SOX5,
GOLGA1, HIVEP1, MYO18A, SLC41A1, RPS8, ZMYM3, ANO8, HIP1R, ASH2L, PDS5B, OTUD5, WIPF2, ELOA, PHLDB1, TNFRSF1A, MAD2L1BP, PAK4, MFSD2B, RERE, FAM171A1, PLEKHA5, LENG9, ZNF512B, C2CD5, PRRC2B,
VPS13A, CNOT12, TP53BP1, FLNA, SRCAP, SYNM, AHDC1, ZC3H18, SHOX2, MECOM, ARHGAP23, MIDEAS, TRIM56, MAP2, MCL1, MAP1B, PPP1R13L, CLINT1, ESPNL, DONSON, SIPA1L1, RILPL1, NCOA6, TSR3, ARHGAP27,
GPATCH2L, GRIP2, USPL1, CALD1, FLNB, SETD1A, TCF12, KIF1A, TCF4, ZNF488, POLE4, MRGBP, PPP1R3G, TJAP1, MAGEA11, ARHGAP45, IFIH1, INCENP, CRYBG3, PUM2, ZC3H4, LCP2, PIK3R6, BIN2, ANK2
